# Centroblast, lymph node

Organism: Homo sapiens
Source: Human Reference Atlas ASCT+B tables
Organ: lymph node
References: Hsu SM, Jaffe ES. Phenotypic expression of B-lymphocytes. 2. Immunoglobulin expression of germinal center cells. Am J Pathol. 1984 Mar;1143:396-402. PMID: 6364822; PMCID: PMC1900414.; Victora GD, Dominguez-Sola D, Holmes AB, Deroubaix S, Dalla-Favera R, Nussenzweig MC. Identification of human germinal center light and dark zone cells and their relationship to human B-cell lymphomas. Blood. 2012 Sep 13;12011:2240-8. https://doi.org/10.1182/blood-2012-03-415380. Epub 2012 Jun 26. Erratum in: Blood. 2015 Sep 3;12610:1262. PMID: 22740445; PMCID: PMC3447782.; https://doi.org/10.1182/blood-2012-03-415380

Gene markers (7):
- AICDA (activation induced cytidine deaminase)
- BCL6 (BCL6 transcription repressor)
- CD19 (CD19 molecule)
- CD27 (CD27 molecule)
- CXCR4 (C-X-C motif chemokine receptor 4)
- MKI67 (marker of proliferation Ki-67)
- MS4A1 (membrane spanning 4-domains A1)

Protein markers (12):
- BCL2-
- BCL6++
- CD10+
- CD19+
- CD20+
- CD27+
- CD38+
- CXCR4+
- HLA-DR+
- IgD-
- Ki67++
- LMO2+

Located in: Dark Zone
